Organism: Homo sapiens
Source: Enrichr library Virus-Host PPI P-HIPSTer 2020
Set type: human proteins that interact, or are predicted to interact, with a virus or viral protein
Resource: http://phipster.org/

Genes (52):
- SRC (SRC proto-oncogene, non-receptor tyrosine kinase)
- ATP5MC3 (ATP synthase membrane subunit c locus 3)
- YWHAH (tyrosine 3-monooxygenase/tryptophan 5-monooxygenase activation protein eta)
- ABL1 (ABL proto-oncogene 1, non-receptor tyrosine kinase)
- GAS7 (growth arrest specific 7)
- YWHAZ (tyrosine 3-monooxygenase/tryptophan 5-monooxygenase activation protein zeta)
- VCAM1 (vascular cell adhesion molecule 1)
- CUL1 (cullin 1)
- IGSF9 (immunoglobulin superfamily member 9)
- RAD23B (RAD23 nucleotide excision repair protein B)
- BAG1 (BAG cochaperone 1)
- GSK3B (glycogen synthase kinase 3 beta)
- YWHAE (tyrosine 3-monooxygenase/tryptophan 5-monooxygenase activation protein epsilon)
- EZR (ezrin)
- SIRPA (signal regulatory protein alpha)
- MPZL3 (myelin protein zero like 3)
- EP300 (EP300 lysine acetyltransferase)
- OR10J1 (olfactory receptor family 10 subfamily J member 1)
- HSPA4 (heat shock protein family A (Hsp70) member 4)
- IGSF8 (immunoglobulin superfamily member 8)
- NPM1 (nucleophosmin 1)
- CUL3 (cullin 3)
- APP (amyloid beta precursor protein)
- CTNNB1 (catenin beta 1)
- ATM (ATM serine/threonine kinase)
- VARS1 (valyl-tRNA synthetase 1)
- CDK2 (cyclin dependent kinase 2)
- UBD (ubiquitin like modifier D)
- FN1 (fibronectin 1)
- CD7 (CD7 molecule)
- APC (APC regulator of Wnt signaling pathway)
- STAT1 (signal transducer and activator of transcription 1)
- SIRPB1 (signal regulatory protein beta 1)
- HSPA5 (heat shock protein family A (Hsp70) member 5)
- YWHAB (tyrosine 3-monooxygenase/tryptophan 5-monooxygenase activation protein beta)
- YWHAQ (tyrosine 3-monooxygenase/tryptophan 5-monooxygenase activation protein theta)
- BRCA1 (BRCA1 DNA repair associated)
- MSN (moesin)
- UBC (ubiquitin C)
- IGSF3 (immunoglobulin superfamily member 3)
- TRIM28 (tripartite motif containing 28)
- GRB2 (growth factor receptor bound protein 2)
- CD8A (CD8 subunit alpha)
- ATP5MC2 (ATP synthase membrane subunit c locus 2)
- SFN (stratifin)
- ATP5MC1 (ATP synthase membrane subunit c locus 1)
- TRGV3 (T cell receptor gamma variable 3)
- CSNK2A1 (casein kinase 2 alpha 1)
- BAG3 (BAG cochaperone 3)
- STAT3 (signal transducer and activator of transcription 3)
- YWHAG (tyrosine 3-monooxygenase/tryptophan 5-monooxygenase activation protein gamma)
- HSPA8 (heat shock protein family A (Hsp70) member 8)

Gene set: HBV genotype D HBeAg (gene: PreC/C)
